Transcription factor: ZBTB25 (zinc finger and BTB domain containing 25)
Species: Homo sapiens
Database: ChEA3 tissue library, lymphatic
Content: genes co-expressed with the factor in samples of this tissue

Co-expressed genes (300):
HELB, ATXN7, PCNX2, PHC3, ZNF506, RBM33, BICRAL, KMT2A, CHD2, KANSL1, ZFC3H1, TUT4, CLEC2D, PHF12, RHD, CCDC66, C12orf42, FNBP4, ZC3H12D, RSBN1, ELF1, CBFA2T2, FNBP1, CYTH1, P2RY10,
IKZF1, ARRDC5, MECP2, REL, SFI1, SYNRG, ITPKB, ATXN7L1, TNRC6B, ZNF430, ANKHD1, CDKN1B, LINC02210, COA1, CCDC174, TRMT10B, SETD2, CNOT6L, KAT6A, FBXL20, RNF222, C12orf76, ITSN2, SMG1, NSD3,
USP36, CXCR4, HINFP, PCF11, PRRC2C, ZCCHC2, BBIP1, EPB41, TRIM38, CREBBP, GPR155, LRCH3, CCNT1, PROSER3, CEP120, USP24, CCDC88C, TTC22, RP5-1000K24.2, TMEM116, DDX6, PPP2R5C, BIRC3, CEP95, OLA1P3,
BRD10, SIK3, ZNF548, LPIN1, CXorf38, WIPF1, SHISAL2A, RP11-307A17.2, GABPB2, MSL2, UBAP1L, ASH1L, ELK4, ETS1, SLC5A5, PRDM2, DYRK1A, SMCHD1, CDC42SE2, PIAS1, SLC16A7, VMAC, KMT2E, MARCHF9, TRAV29DV5,
SESN3, CDK12, WHAMM, PPP1R3E, EP300, USF3, ZNF8, PPIAL4G, SETDB2, MYSM1, GOLGA2P5, SPEN, AGO3, MPHOSPH8, CTD-2010I16.1, TRIM73, RP11-386I23.1, ZBTB24, PNRC1, SH2D6, ZNF141, OGA, RP11-274B21.1, NPAP1, TRIM66,
NIPBL, TMEM131L, HIVEP2, ZNF708, ZFP42, TRAV26-1, SGTB, ATM, KDM4C, ZDHHC2, TRABD2A, MTERF4, GVINP1, PTPRC, RP11-111M22.2, PDE6A, OTULIN, ZNF740, ATP6V0A2, ZNF789, EEIG1, MED28, CA6, BTLA, NKTR,
BACH2, SIDT1, CATSPERG, ZC3H8, SFMBT1, POGZ, KDM3A, ZBTB40, GATAD2B, TNFSF8, CTC-281F24.3, DNHD1, YWHAQP5, ZNF527, GNA13, DOCK11, RC3H1, QRICH1, MED17, OFD1, HPS4, CYP4F8, CD28, IRAK4, ZNF675,
JMJD7-PLA2G4B, ATP8A1, MRNIP, RSKR, SETD5, TRAV12-1, ARL10, TRAV8-6, MALT1, MARF1, TRAF1, SEMA4D, IKZF3, RNF44, GLB1L3, DGKE, MYCBP2, NIPAL3, FCAR, CCR7, ANKLE2, SMAP2, ZNF431, SMCR8, TAF4B,
EPM2AIP1, ZNF264, PHACTR2P1, ZNF587, RNF19A, KDM2A, RICTOR, OPRD1, SH2D3A, ZMYM6, DNAJB7, KDM7A, MDM4, CEP135, GALR1, ZNF814, HNRNPA1P49, RP11-44D5.1, TMEM170A, CARF, TYW5, PIKFYVE, IL1B, XRN1, ZNF721,
ASB14, KCNA7, MPV17L, KCNA3, SMIM31, PNPLA1, SIPA1L1, RP11-586D19.1, CTD-2521M24.4, DDX50P1, RP5-1198O20.5, AFTPH, NIN, ZNF558, OGT, ZNF549, TRAV8-1, FOXP1, HYKK, PRDM14, BAZ1A, ZNF493, RAPGEF1, AL365202.1, SLC35E3,
CRLF3, CASP8, AMD1P4, ZNF585A, SELL, PUS10, RASGRP1, CXorf65, RFFL, GSDMA, PDE7A, RP11-188C12.2, STX16-NPEPL1, CCR4, PAG1, BRWD3, ACSF3, CD44, PIP4K2A, RESF1, SMAD3, RFX7, KDM6B, GPRIN3, UGT8,
LINS1, ZNF791, SECISBP2, NOS1, NDE1, DCAF16, CNOT1, GPR183, FRRS1L, CD84, SERPINB2, ZNF831, POU2F1, TCEANC2, STK4, MTX3, ZNF681, PITPNC1, PAPOLG, FLACC1, NPAT, CRYBG1, PTK6, LAPTM5, TRAT1
